GO term: cytoplasmic side of endoplasmic reticulum membrane
Species: Dictyostelium discoideum
Database: Gene Ontology annotations
Description: The leaflet of the endoplasmic reticulum membrane that faces the cytoplasm, including any protein embedded in, attached to, or peripherally associated with it.
Identifier: GO:0098554
Parent terms: is a cytoplasmic side of membrane; part of endoplasmic reticulum membrane
Aspect: cellular component
Evidence codes: IBA biological aspect of ancestor; ISS sequence or structural similarity

Genes annotated directly (2):
- DDB_G0292836 (peptidase A22B family protein): is active in, IBA
- alg1 (hypothetical protein): is active in, ISS
